Organism: Macaca mulatta
Source: Gene Ontology annotations
Aspect: biological process
Further genes annotated only to more specific terms: 2944
Evidence codes: IEA electronic annotation

Genes annotated directly: involved in, IEA (11):
- NOVA2 (NOVA alternative splicing regulator 2)
- HNRNPD (heterogeneous nuclear ribonucleoprotein D)
- RBM23 (RNA binding motif protein 23)
- ZBTB48 (zinc finger and BTB domain containing 48)
- HNRNPAB (heterogeneous nuclear ribonucleoprotein A/B)
- USP15 (ubiquitin specific peptidase 15)
- RBM39 (RNA binding motif protein 39)
- SART3 (spliceosome associated factor 3, U4/U6 recycling protein)
- TUT1 (terminal uridylyl transferase 1, U6 snRNA-specific)
- NUCLEOLIN (nucleolin multifunctional protein)
- RNASEL (ribonuclease L)

GO term: regulation of RNA metabolic process
Any process that modulates the frequency, rate or extent of the chemical reactions and pathways involving RNA.
Identifier: GO:0051252
Synonyms: regulation of RNA metabolism
Parent terms: is a regulation of nucleobase-containing compound metabolic process; is a regulation of macromolecule metabolic process
Regulates: regulates RNA metabolic process
Child terms with annotated genes: regulation of mitochondrial RNA catabolic process (5); regulation of RNA stability (144); negative regulation of RNA metabolic process (1088); positive regulation of RNA metabolic process (1323); regulation of ribonuclease activity (1); regulation of rRNA catabolic process (1); regulation of mRNA metabolic process (238); regulation of tRNA metabolic process (4); regulation of rRNA processing (14); regulation of miRNA metabolic process (71); regulation of RNA biosynthetic process (2737)
